protein sumoylation (GO:0016925)
Danio rerio, FishEnrichr library GO Biological Process 2018

Set type: genes annotated to a Gene Ontology biological process

Genes (11):
- rnf212 (ring finger protein 212)
- rnf212b (si:ch211-10e2.1)
- sae1 (SUMO1 activating enzyme subunit 1)
- sumo1 (small ubiquitin like modifier 1)
- sumo2a (small ubiquitin like modifier 2a)
- sumo2b (small ubiquitin like modifier 2b)
- sumo3a (small ubiquitin like modifier 3a)
- sumo3b (small ubiquitin like modifier 3b)
- uba2 (ubiquitin-like modifier activating enzyme 2)
- ube2ia (ubiquitin-conjugating enzyme E2Ia)
- ube2ib (ubiquitin-conjugating enzyme E2Ib)
